Organism: Homo sapiens
Source: MSigDB C2, Enrichment Map gene sets

Genes (14):
- ARAP1 (ArfGAP with RhoGAP domain, ankyrin repeat and PH domain 1)
- ARAP2 (ArfGAP with RhoGAP domain, ankyrin repeat and PH domain 2)
- ARF1 (ARF GTPase 1)
- ARFGAP3 (ARF GTPase activating protein 3)
- ARFGEF1 (ARF guanine nucleotide exchange factor 1)
- ARFGEF2 (ARF guanine nucleotide exchange factor 2)
- ASAP1 (ArfGAP with SH3 domain, ankyrin repeat and PH domain 1)
- ASAP2 (ArfGAP with SH3 domain, ankyrin repeat and PH domain 2)
- CLTB (clathrin light chain B)
- COPA (coat protein complex I subunit alpha)
- CYTH1 (cytohesin 1)
- CYTH2 (cytohesin 2)
- GBF1 (golgi brefeldin A resistant guanine nucleotide exchange factor 1)
- GPLD1 (glycosylphosphatidylinositol specific phospholipase D1)

Pathway: BIOCARTA_ARAP_PATHWAY
